# congenital nongoitrous hypothyroidism 9

Organism: Drosophila melanogaster
Source: Alliance of Genome Resources disease annotations
Evidence codes: IEA electronic annotation

A congenital hypothyroidism characterized by a small thyroid gland with low free T4 levels and inappropriately normal levels of thyroid-stimulating hormone that has material basis in hemizygous mutation in the IRS4 gene on chromosome Xq22.3.

Associated genes (1):
- chico (chico): implicated via orthology, IEA based on IRS4 (Hsa)

Identifier: DOID:0111835
Synonyms: CHNG9; IRS4-RELATED CONDITION
Parent terms: is a X-linked recessive disease; is a Congenital Nongoitrous Hypothyroidism
